HP_ADIPOSE_TISSUE_LOSS
Homo sapiens, MSigDB 2026.2.Hs, Human Phenotype Ontology

Adipose tissue loss. A reduction in the amount of adipose tissue (fat) compared with the amount previously present in an individual. [https://orcid.org/0000-0002-0736-9199]

Exact source: HP:0008887

Members (32):
AARS1 BLM CARS1 CAV1 CIDEC DBR1 ERCC2 ERCC3 ERCC4 ERCC6 ERCC8 FBN1 GTF2E2 GTF2H5 INSR KCNJ6 LIPE LMNA LMNB2 MPLKIP NOTCH3 PCYT1A PIK3R1 PLIN1 POLD1
POLR3A PPARG PRIM1 PSMB8 RNF113A TARS1 ZMPSTE24
